RHEB (Homo sapiens): relations recorded in curated interaction databases

RHEB interacts with A2M (IntAct/BioGRID) [PMID 21163940]; ALPI (BioGRID) [PMID 33961781]; APOE (BioGRID) [PMID 21163940]; APPBP2 (IntAct/BioGRID) [PMID 32296183]; ARIH2 (IntAct/BioGRID) [PMID 21988832]; ATM (BIND/BioGRID/HPRD) [PMID 15854902]; ATR (BIND/BioGRID/HPRD) [PMID 15854902]; ATXN3 (BioGRID) [PMID 33157014]; BCL2 (BIND) [PMID 9130713]; BNIP3 (BioGRID) [PMID 17928295]; BNIP3L (BioGRID) [PMID 17928295]; BRAF (HPRD) [PMID 16803888]; CASP6 (IntAct) [PMID 32814053]; CCK (IntAct) [PMID 32814053]; CCT8L2 (BioGRID) [PMID 33961781]; CFTR (IntAct) [PMID 36012204]; CREB3 (IntAct/BioGRID) [PMID 21516116, 31515488]; DUSP19 (BioGRID) [PMID 27432908]; E2F1 (BIND) [PMID 12808131]; ECSIT (IntAct/BioGRID) [PMID 21163940]; EIF1B (IntAct) [PMID 17353931]; ENPP7 (IntAct/BioGRID) [PMID 28514442]; ENTPD2 (BioGRID) [PMID 33961781]; FGFR3 (IntAct) [PMID 32814053]; FKBP8 (BioGRID) [PMID 17991864].
RHEB interacts with FSCN1 (BioGRID) [PMID 31298480]; GNG2 (BioGRID) [PMID 33961781]; GPR182 (BioGRID) [PMID 33961781]; GRIN2C (IntAct) [PMID 32814053]; HIP1 (IntAct) [PMID 32814053]; HNRNPH1 (BioGRID) [PMID 26760575]; HRAS (BioGRID) [PMID 15854902]; HTT (BioGRID) [PMID 25351248]; IL20RA (IntAct/BioGRID) [PMID 28514442, 33961781]; ITGB8 (BioGRID) [PMID 26186194]; LAMP2 (IntAct/BioGRID) [PMID 28514442, 32814053]; LAP3 (BioGRID) [PMID 35831314]; LDHB (BioGRID) [PMID 26344197]; LGALS7 (IntAct/BioGRID) [PMID 28514442]; LGALS7B (IntAct/BioGRID) [PMID 28514442]; LMNB2 (BioGRID) [PMID 33961781]; MAP1LC3B (BioGRID) [PMID 33545068]; MAX (BIND) [PMID 12808131]; MECOM (BioGRID) [PMID 30462309]; MKI67 (IntAct/BioGRID) [PMID 26949251]; MKRN2 (BioGRID) [PMID 32460013]; MLST8 (BIND) [PMID 15854902]; MTOR (BIND/IntAct/DIP/BioGRID/HPRD) [PMID 15772076, 15854902, 15878852, 16098514, 16915281, 18550814 and 2 more]; MYC (BIND/BioGRID) [PMID 12808131, 35013218]; NAA40 (BioGRID) [PMID 33916271].
RHEB interacts with NCAM1 (IntAct/BioGRID) [PMID 21988832]; NEDD9 (IntAct/BioGRID) [PMID 28514442, 33961781]; NFATC2IP (IntAct/BioGRID) [PMID 28514442, 33961781]; NR2C2 (BioGRID) [PMID 30463901]; NR3C1 (BioGRID) [PMID 31182584]; NUDT9 (BioGRID) [PMID 35831314]; PARP1 (BioGRID) [PMID 35013556]; PCNA (IntAct) [PMID 26030842]; PDE6D (IntAct/DIP/BioGRID/HPRD) [PMID 11980706, 23698361]; PDGFRA (BioGRID) [PMID 33961781]; PHB1 (BioGRID) [PMID 27025967]; PJA2 (BioGRID) [PMID 35918402]; PLD1 (IntAct/DIP/BioGRID) [PMID 18550814]; PLEKHA4 (BioGRID) [PMID 31091453]; PLEKHM1 (IntAct/BioGRID) [PMID 33452816]; PRPF40A (IntAct) [PMID 32814053]; PSEN1 (BioGRID) [PMID 21163940]; PSEN2 (IntAct/BioGRID) [PMID 21163940]; RAB7A (BioGRID) [PMID 15809346, 26344197]; RAB9A (BioGRID) [PMID 15809346]; RABAC1 (BioGRID) [PMID 17928295]; RAC1 (IntAct/BioGRID) [PMID 28514442, 33961781]; RAF1 (BIND/IntAct/BioGRID/HPRD) [PMID 9001246, 15150271, 15854902, 19222999, 36244648]; RAN (IntAct) [PMID 32814053]; RAP1A (BioGRID) [PMID 15854902].
RHEB interacts with RELL2 (IntAct/BioGRID) [PMID 28514442]; RHOF (BioGRID) [PMID 31871319]; RNF152 (BioGRID) [PMID 30514904]; RPS6KB1 (BioGRID) [PMID 18550814]; RPTOR (BIND/IntAct/BioGRID/HPRD) [PMID 15854902, 16631613, 24337580, 25446900, 33157014]; SLC15A1 (IntAct/BioGRID) [PMID 28514442]; SLC5A5 (BioGRID) [PMID 31672844]; SPATA19 (IntAct/BioGRID) [PMID 28514442, 33961781]; SQSTM1 (BioGRID) [PMID 33545068]; SRPRB (IntAct/BioGRID) [PMID 28514442, 33961781]; STMN3 (BioGRID) [PMID 33961781]; SWSAP1 (IntAct) [PMID 31665741]; TAF1 (BIND) [PMID 12808131]; TGM3 (BioGRID) [PMID 33961781]; TIPARP (BioGRID) [PMID 35439318]; TMEM52B (IntAct/BioGRID) [PMID 28514442]; TNF (IntAct/BioGRID) [PMID 26186194, 28514442, 33961781]; TPT1 (IntAct/DIP) [PMID 17301792]; TRAF2 (IntAct/BioGRID) [PMID 20368287]; TRIM25 (BioGRID) [PMID 29117863]; TRIM55 (IntAct/BioGRID) [PMID 31391242]; TRIM63 (IntAct/BioGRID) [PMID 31391242]; TRIM67 (BioGRID) [PMID 36215168]; TSC1 (BioGRID) [PMID 12820960, 30514904]; TSC2 (BIND/BioGRID/HPRD) [PMID 12771962, 12820960, 12842888, 12869586, 15854902, 17077083 and 1 more].
RHEB interacts with UBB (IntAct/BioGRID) [PMID 28514442, 33961781]; UBQLN1 (IntAct) [PMID 32814053]; USP4 (BioGRID) [PMID 30514904]; VASH2 (BioGRID) [PMID 33961781]; VASP (BioGRID) [PMID 35831314]; VPS4A (BioGRID) [PMID 26186194].